# PMC12721900-jci-136-187998-s161.xlsx-Flag-ETS1_vs_vector-Gene_ETS1

Organism: Homo sapiens
Source: Harmonizome dataset Rummagene Transcription Factor Associations 2026
Set type: transcription factor
Association: gene-transcription factor associations from automated text-mining of biomedical literature
Measurement: association by text-mining

Genes (1095):
RHOG, RSRC1, ZNF24, CHD6, THOC6, NCBP2AS2, RBMX, SMARCC1, HSD17B12, FAM32A, TFPT, ADAR, RPL27, CCDC8, PHRF1, RPS13, ERGIC1, FTSJ3, RAE1, MYBBP1A, PARP1, TASOR, RPS11, MYH9, ACOX1,
CNBP, H1-2, ABHD16A, PRP4K, TAF4, RPL22L1, MRPL16, WDR33, DDX5, FUT4, FADS1, DHX35, FXR1, EXOSC2, ETS1, CAPRIN1, IKZF1, LARP4B, MRPS27, RPS17, GPATCH1, RFC5, CHLSN, PPOX, LEF1,
CIB1, IL16, SYNCRIP, MRPL11, MRPS16, DHX8, UBE2I, HNRNPA2B1, P4HB, UBAP2, PPA1, CDK9, CENPV, EFTUD2, CBFB, FAR2, ESS2, NOB1, ARHGEF2, ACSL3, ALDOA, ZNHIT6, ASB1, C19orf53, KRT6B,
PPP2R2A, ZC3H11B, BUB3, HP, CDC40, DDX18, ZC3H13, UTP3, MBNL1, MRPL17, PGAM5, PIP4K2A, H2BC12, MBOAT7, ZNF512B, UTP23, RPS18, TUBB4B, TUBB3, PWP1, AKR7A2, HUWE1, STRIP1, THOC2, BCL11B,
TMEM33, SRPRB, ITK, FAR1, RPS27A, RUVBL1, UQCRQ, EEF1G, HNRNPU, FDFT1, NOLC1, THOC3, FAF1, RBM14, ARHGAP23, HSPD1, NOP56, ZNF768, SUN2, SRSF7, ALB, UQCRHL, LSG1, RIOX1, GPX1,
ELOB, DDX17, RPS7, ZBTB11, LASP1, BOLA2, SSB, ZNF574, MARK2, RP9, MT2A, MICU2, RPS5, RSRC2, TUBA1A, SCO2, EIF3D, NDUFS3, RPSA2, RCC2, SRP68, RPLP1, H1-5, RNMT, IGF2BP3,
MAGED2, FMNL1, BCLAF1, UBTF, B3GALT6, FAM76A, GNPAT, MSN, GPATCH4, GNL2, TUBB, NAT10, PHKB, SCAF1, DDX51, CDKN2AIP, DIDO1, FIZ1, OTUD4, CHD3, NME1, DNAJC9, SAFB2, FXR2, DIMT1,
ZNHIT2, H2BC13, RPL13A, SMARCD1, CEBPZ, EDC4, G3BP2, ABHD18, ZCCHC17, PRKRA, NOM1, DDX27, TXN, GADD45GIP1, KHDRBS1, PUF60, ACSL4, CCDC88A, TIMM50, XTBD1, TBL3, METTL3, HSPA5, SCAF11, H1-4,
H2BC11, SUPT16H, SNUPN, DDX21, MRPL3, SLC25A4, NDUFS7, TM4SF4, TUBA4A, FECH, RNF169, RAP1B, RUNX1, USP7, CPOX, CHIA, TRIR, PPFIBP1, DNTTIP1, RBM33, RPS15A, PDIA6, MTHFD1L, NCBP3, NOP9,
TAF15, MRPL15, POLR2B, ZC3H4, SRSF1, TAMM41, PKM, CDC73, RPS14, CTU1, SLC25A3, DHTKD1, TRMT112, POLR2E, CDK17, DHRS4, SNRPD2, HNRNPA0, AMBRA1, PABPC1, SRRM2, RPS21, SNW1, RPL12, MRPS22,
SF3B6, FMC1, THOC1, GNL3, SNRPC, PRPF40A, YTHDC1, SF1, TFIP11, PTPN11, NONO, EGFL7, DHX15, HDAC1, COL1A1, NME4, LSM14B, RPN1, SF3B4, SERBP1, RPL15, EHMT2, C8orf33, TCF20, MARCKSL1,
TOP1, PRDX2, DDX28, PHKA1, EEF1E1, JRK, ZNF555, MAT2A, MRPL37, KIF20A, PCBP1, THOC5, KRT17, CRIP1, UQCC1, TMA16, ZIC2, DDX41, GTSE1, PFDN2, ECT2, CCDC93, IGLL5, RPL30, CETN3,
FGFR1OP2, ABCD3, CDK13, NCBP1, SAP18, SNRPD3, CDC42, HMGN3, KLF16, TAOK2, SRSF6, EXOSC9, UPF1, MICU1, DGKE, RBFA, SUMO3, MKI67, TRAF4, NET1, HSPA8, HMGB3, YBX2, PPM1B, RPF2,
H2AX, CIRBP, TADA3, CAPZB, SRP14, RPS6, BRI3BP, ZNF644, KRT9, ZC3H15, FGG, TMPO, RPL38, TRIP12, ERH, KPLCE, DUT, SCCPDH, HNRNPH1, SUPT7L, MTHFD2, MAP4, ZRANB2, PPAN, KAT7,
RRP1, PLK1, TOMM20, ALKBH5, ZBED3, RBBP4, HNRNPDL, QPCTL, ZNF706, YY1, PDIA3, KRT72, POLGARF, LUC7L2, RPA1, MTDH, PPIG, MEN1, RPL23, RPL13, KIF22, CCDC86, TRA2B, SMARCA4, MRPL4,
GTPBP4, PHF6, GRWD1, PTPRCAP, KRT16, HNRNPAB, UBA1, CARHSP1, HNRNPA1, VEZF1, ATP5MK, RPL23A, PPP1R35, LARP1, HNRNPCL3, RPL19, PGS1, EIF4B, H3C1, SNRNP70, LYZ, RAMAC, ZFP91, DHRS2, NTPCR,
MAGOHB, CMSS1, NKX2-5, CCDC124, ZC3HAV1, PSIP1, HCFC1, STK38, PEX16, ARID1A, BRD1, C19orf47, DHX30, KRT10, S100A8, MCM5, ATXN10, RPL36AL, PSMD1, SRRM1, EPB41L5, RPS2, SLC25A5, CWC25, FASTKD5,
NUDT16L1, HNRNPF, YTHDC2, RPL18, ATXN7, SART1, RPS3, SRSF2, TAGLN2, MCM3, SNRPA, CBLN1, DNAJC19, RPL32, NSUN5, PRMT1, TP53RK, RPS15, TOP2B, TSR1, YBX3, GIGYF2, KIF18B, ZNF316, RFC2,
CALML5, ALMS1, LRRC59, SNRPB2, MARS1, TBCB, CDK12, PABPN1, SLC27A4, SF3A2, DPF2, CAD, TADA1, RPL24, ZGPAT, UBAP2L, DDRGK1, CSNK1A1, DSP, STRN, PRPF19, IQCB1, RSL1D1, DEK, ABCF1,
COIL, TAF6L, SOSTDC1, PRR14L, EPRS1, MTPN, RPAIN, PLG, SON, HERC5, RPL4, DCD, SETD9, SARNP, DDX50, KEAP1, SP3, SRP72, EIF4A3, DYNLL1, RPL35, CCAR2, MRM3, CORO1A, TAF10,
TAF9, SRP19, MAZ, MPG, DTWD2, FAM120A, ZNF143, CHD4, GMPS, PRPF38B, PELO, HNRNPH3, RFC1, SREK1IP1, CTSZ, RBMX2, FLNA, DECR1, SPN, BAZ1A, RPS23, ATXN2, CCT8, EEF1A1, PFKL,
GCDH, RPS3A, HBB, TIMM44, RPL7, SP1, ZC3HAV1L, RPS28, TCOF1, EME1, PHKA2, RPL10, MRPS5, GMFG, RNF2, AAAS, KIF1C, RPL7A, DDX24, CBX4, TXNDC12, ZNF213, YTHDF1, HNRNPK, VAPA,
USP10, RPL8, RPS9, MATR3, RPL26, PECR, YME1L1, MRPS34, CSRP1, EIF4E, SH2D1A, NUDT21, DSTN, RBM6, GALNT6, NUS1, RPL31, PRRC2B, RHOH, PTPMT1, DHX9, POLR2A, LUC7L, PPM1M, ABHD12,
PSPC1, SF3B1, ENO1, STAU1, HSPA9, SPRR2E, XRN2, BAZ1B, MACROH2A1, ELOA, HP1BP3, DAZAP1, CHTOP, ZNF740, HADHB, H1-10, CETN2, PCBP2, CHERP, EEF1B2, ACLY, LPCAT1, ACIN1, GAR1, RRBP1,
FIP1L1, IGLL1, TDRD3, RPL3, RNPS1, AGK, KPNA2, DDB1, UBR5, TAF12, LYAR, U2SURP, SF3B2, SRPK1, ALYREF, G3BP1, PPIA, CDC5L, FBXW11, WDR5, ZNF277, KLF13, MRPL38, SUGP2, HNRNPUL2,
RBM39, LMF2, CKAP5, EIF4ENIF1, CSNK2B, MT1X, H2AC11, ILF3, KRT5, RPS26, DDA1, OPA1, MRPL57, NDUFAF3, ATAD2, NCAPH, KIFC1, THYN1, RTCB, TOE1, TFB1M, RPS27, STK26, FUS, HSPA1A,
SUPT6H, TOP2A, RANBP1, PHF3, CAMK2G, IFI16, GLRX, KIF5B, POLRMT, LEMD2, MTREX, MPHOSPH6, PHKG2, DHCR24, ARHGEF1, CRY1, ZNF575, ZMYM6, RPL35A, SF3B3, LARP4, RTRAF, CMAS, ZC3H14, PTGES3,
MRPS7, RPS25, WDR12, DNAJA1, SNU13, MTPAP, YBX1, C6orf47, RPL6, AKAP8, RING1, ATXN2L, COL5A3, PFN1, GPX4, RRP1B, CPT1A, PRDX6, TMEM109, IQGAP1, HNRNPL, SELENOH, RXRB, TIMM29, H3-3A,
ZNF219, TMC8, MRPS17, NDUFS2, ZNF408, ARGLU1, RPN2, CTCF, NOP16, ACTB, FRAT1, TUT4, RPL21, TUFM, FAM76B, EIF5A, PPHLN1, ARID2, KCNAB2, MTA2, GATAD2B, DKC1, FGB, HSP90AB1, NPM1,
DCK, YWHAE, FAM111A, RPS16, RPL10A, FYTTD1, TASOR2, TPX2, CBLL1, YWHAB, AKAP8L, NUFIP2, C4A, RAB8A, RNF114, DDX1, PLRG1, HAT1, ATP23, YWHAH, EIF2S3, PIMREG, ZCCHC9, SLTM, XPO1,
RNGTT, JUP, C1orf35, EIF4G1, NKAP, MRPL50, PHC2, RBM3, CCNK, TRAF3IP3, LSM12, HJURP, NTHL1, LSM6, MTHFD1, HNRNPC, PHF10, PIP4P1, PPP6R1, ENY2, CKAP2, SMU1, RRP36, RECQL4, SRSF3,
LSM14A, PPP1R10, NOP2, WTAP, RPLP0, KRT1, TSR3, SMARCD2, RPS8, FAM133B, CHCHD1, EBNA1BP2, SCAND1, H4C1, FEN1, NHP2, ATP5MF, RBM22, ATP5MC1, SGPL1, CPSF1, DDX46, SRRT, COX6C, EIF3L,
PRKD2, PAK1IP1, SCD5, RFC3, KCNS1, CCDC59, CSN2, UBE2L5, SMARCA5, RBM34, PHGDH, COXFA4, PRMT5, KRT14, RPS4X, RPL37A, BRIX1, RPL9, STRBP, TRRAP, YWHAQ, EIF2AK2, PISD, GAPDH, EXOSC10,
PSRC1, RPL5, HMGB1, H1-3, KRT80, TRIM28, MRPL12, TPM4, NDUFB4, ANXA1, PTGES2, EIF3CL, RFC4, SLIRP, RPL34, HMGB2, MYD88, TMEM41A, KRT2, PIKFYVE, NOL7, RPS20, ZNF580, NDUFA9, C11orf98,
ATAD3A, RPL14, KRT3, SERPINB12, SCO1, PRPF31, ZNF638, EXOSC6, NAT14, ZNF512, NAP1L4, GRN, PTCD1, OPA3, SUPT20H, RPL22, BYSL, EXOSC8, SP2, GIMAP1, RPL18A, PBRM1, ABT1, RPS12, ZNF106,
DIPK2A, MPHOSPH10, RRP15, RRP7A, LYL1, HNRNPUL1, SNRPB, KIF11, KLF10, SAFB, TRIM21, RPL11, FAU, HASPIN, NKAPD1, HSPB1, RRP12, DAXX, ZFC3H1, RALY, PHF14, FMR1, MAP7D1, TMCO1, SPRR1B,
SNRNP200, ASPHD1, MYL6, DPM1, HADHA, ISG15, SKI, SLX9, THRAP3, RBM15, MICOS13, PTDSS1, RACK1, ZNF598, MYCBP, HNRNPM, ELAVL1, RPL28, YWHAZ, CHMP5, PLBD2, SFPQ, GRAMD4, RASAL3, HMGN2,
DDOST, HMGA1, SLU7, PRC1, CISD2, PRPF3, HRNR, DMAC2, ZNF800, PNN, PRPF6, DDHD1, CISD3, NDC1, SMARCC2, RPL36, LETMD1, RBM26, APMAP, DDX3X, HSDL1, ZFHX4, NXF1, CENATAC, RPS10,
ZBTB21, UBE2N, PML, DDX55, GNL3L, PRRC2C, DHX36, SNRPE, RAC2, EIF4E2, FARSA, TOP3B, HMG20A, BAG2, CCAR1, HDGF, TF, GSTP1, EEF2, KAT2A, PABPC4, C3, NDUFAF4, HSP90AA1, RALA,
NUMA1, DDX6, POLD1, NPW, MDN1, PRICKLE3, RPL36A, NQO2, RPS29, TSLIG3B, PIGT, ACTL6A, KDM1A, NOC4L, RAN, BUD23, SRSF9, RNF220, PRRC2A, TEDC1, PRDX1, RPS19, VIRMA, MARK3, FRG1,
PHF5A, H1-0, NDUFS8, MOGS, RBM28, CPSF4, RER1, TFAM, RPL27A, LRPPRC, SERF2, RBX1, EIF3H, RPS24, LUC7L3, FBL, ZAP70, GALNT2, HNRNPR, INTS6, HPRT1, EXOSC5, GTSF1, MRPL51, TBC1D10A,
NSUN2, SEC61B, ELOC, NOSIP, TRMT10C, RPL37, EMD, KRT78, CD4, SASH3, PRPF8, RREB1, KRT6A, HLTF, NUP153, EIF2S1, SENP2, KPNB1, EWSR1, PFKP, NUDC, TAF5L, GPI, SCAF8, MAGEB1,
POLDIP3, SUB1, KHSRP, NOP14, MARCHF7, ZNF281, SPECC1, MIDEAS, GPATCH8, CAPZA1, RPLP2, EIF3I, NIP7, EIF6, HMGN4, IK, PDCD4, ARHGAP30, EIF4G2, MOB4, CFL1, NUCLEOLIN, HNRNPA3, GART, MLF2,
FOXRED1, HNRNPD, NEK1, CPSF2, CEP170, ARL6IP4, RPL17, PTBP1, ESF1, SRP9, SNRNP27, YWHAG, CRKL, SRSF11, U2AF1, RPL29, CACTIN, CTBP2, ITIH4, GTF2I

Study: PMC12721900
